microRNA set: RP13-216E22.4
Species: Homo sapiens
Database: miEAA, NPInter mature

microRNAs (13):
hsa-miR-106b-3p hsa-miR-106a-3p hsa-miR-429 hsa-miR-340-5p hsa-miR-526b-3p hsa-miR-142-3p hsa-miR-186-3p hsa-miR-200b-5p hsa-miR-200c-3p hsa-miR-519d-3p hsa-miR-5590-3p hsa-miR-20b-3p hsa-miR-93-3p
